Organism: Caenorhabditis elegans
Source: WormEnrichr library GO Biological Process 2018
Set type: genes annotated to a Gene Ontology biological process

Genes (9):
C01A2.4, C30B5.2, did-2, mvb-12, sand-1, tsg-101, vps-2, vps-24, Y74C10AL.2

Gene set: endosome transport via multivesicular body sorting pathway (GO:0032509)
